Transcription
Homo sapiens, Human Protein Atlas

Genes (15):
AEBP1 DDX17 ERN2 FSTL3 GSDMD HMGB2 LOXL2 MAP3K9 MDFIC MIER1 NFE2L1 NFE2L3 TCF4 YBX1 ZNF433
